PMC10164992-Table 1.xlsx-Fusion Partners-ERBB4 ERBB4
Homo sapiens, Enrichr library Rummagene kinases

Study: PMC10164992
Set type: gene sets mined from supplementary tables of open-access papers
Resource: https://rummagene.com/

Genes (64):
MBIP, IRS4, SUSD1, ITGAV, IKZF2, PIP, LRP1B, MOB4, SHANK2, CCNYL1, EPHA7, GNAQ, SPATA33, BARD1, ABCA12, MREG, NRP2, OLFM2, MEIS1, LANCL1, FN1, GTF3C3, FAM114A1, PLEKHM3, INSR,
TAF4B, CNTNAP5, KANSL1L, AGAP1, BAZ2B, VPS13C, EEF1AKMT3, ERC1, EPHA4, SP3, NCOA2, ACVR2A, RHBDD1, CCNYL2, CREB1, NTN4, PECR, PTPRT, CCNYL3, FGF14, UBE2D3, DNAJC3, FARP2, IDH1, EXOC6B,
ZNF880, SYNE1, INTS12, COPS7A, PKN1, MED13L, KLF7, MAP2, RALGAPA2, PANK1, WDR12, B3GNT2, SPON1, BMP2
